# Infectious Mononucleosis

Organism: Homo sapiens
Source: Enrichr library DisGeNET
Set type: genes associated with a disease
Resource: https://www.disgenet.org

Genes (37):
- IL2RA (interleukin 2 receptor subunit alpha)
- ERVW-1 (endogenous retrovirus group W member 1, envelope)
- RBM45 (RNA binding motif protein 45)
- AURKB (aurora kinase B)
- SERPINE2 (serpin family E member 2)
- RTEL1 (regulator of telomere elongation helicase 1)
- IFNG (interferon gamma)
- CD244 (CD244 molecule)
- CD28 (CD28 molecule)
- PSMB9 (proteasome 20S subunit beta 9)
- SH2D1A (SH2 domain containing 1A)
- DEFB4A (defensin beta 4A)
- PDLIM7 (PDZ and LIM domain 7)
- BCL2 (BCL2 apoptosis regulator)
- KRT20 (keratin 20)
- IL10 (interleukin 10)
- TRBV20OR9-2 (T cell receptor beta variable 20/OR9-2 (non-functional))
- TNF (tumor necrosis factor)
- CCL22 (C-C motif chemokine ligand 22)
- HLA-B (major histocompatibility complex, class I, B)
- APCS (amyloid P component, serum)
- RAG1 (recombination activating 1)
- HLA-A (major histocompatibility complex, class I, A)
- HLA-DPB1 (major histocompatibility complex, class II, DP beta 1)
- IL6 (interleukin 6)
- HLA-DRB1 (major histocompatibility complex, class II, DR beta 1)
- RAG2 (recombination activating 2)
- ERVK-20 (endogenous retrovirus group K member 20)
- MS4A1 (membrane spanning 4-domains A1)
- BCL6 (BCL6 transcription repressor)
- CD79A (CD79a molecule)
- IL1B (interleukin 1 beta)
- ELAVL2 (ELAV like RNA binding protein 2)
- ISG20 (interferon stimulated exonuclease gene 20)
- CR2 (complement C3d receptor 2)
- IL1A (interleukin 1 alpha)
- TNFRSF8 (TNF receptor superfamily member 8)
